Streptococcus oralis: curated Gene Ontology annotations
Source: UniProt-GOA
Evidence codes: ISS sequence or structural similarity

peptidoglycan glycosyltransferase activity (molecular function, GO:0008955)
- ponA (Penicillin-binding protein 1A): enables, ISS

serine-type D-Ala-D-Ala carboxypeptidase activity (molecular function, GO:0009002)
- ponA: enables, ISS

superoxide dismutase activity (molecular function, GO:0004784)
- sodA (Superoxide dismutase [Mn/Fe]): enables, ISS
